transferase activity
Caenorhabditis elegans, Gene Ontology annotations

Catalysis of the transfer of a group, e.g. a methyl group, glycosyl group, acyl group, phosphorus-containing, or other groups, from one compound (generally regarded as the donor) to another compound (generally regarded as the acceptor). Transferase is the systematic name for any enzyme of EC class 2.

Identifier: GO:0016740
Parent terms: is a catalytic activity
Child terms with annotated genes: transferase activity, transferring one-carbon groups (135); transketolase or transaldolase activity (3); acyltransferase activity (387); glycosyltransferase activity (309); transferase activity, transferring alkyl or aryl (other than methyl) groups (88); transferase activity, transferring nitrogenous groups (19); transferase activity, transferring phosphorus-containing groups (630); transferase activity, transferring sulphur-containing groups (59); selenotransferase activity (1); molybdopterin molybdotransferase activity (3); microtubule plus end polymerase activity (3); tRNA 5-taurinomethyluridine synthase activity (1)
Aspect: molecular function
Further genes annotated only to more specific terms: 1432
Evidence codes: IEA electronic annotation

Genes annotated directly: enables, IEA (194):
ttbk-2.2, ttbk-5, M176.9, jmjd-5, C18H7.4, F40F4.7, F22B3.8, kin-9, W03A5.1, C08F8.6, cdc-7, old-2, F30F8.10, ZK228.4, F26E4.5, ppk-3, M03C11.1, tag-344, R05H5.4, F22F1.2, hir-1, mpk-2, Y111B2A.1, F22H10.1, pkn-1,
guk-1, F59F5.3, Y47G6A.13, dgk-4, ppk-2, mlck-1, cat-6, F11E6.8, C56G2.5, Y116A8C.38, Y51B9A.9, Y106G6D.4, pcaf-1, Y38A10A.7, mek-5, hadb-1, cysl-4, tag-335, T06C10.3, sek-4, sptl-2, R09D1.12, B0252.1, pks-1, C49C3.10,
F28C10.3, gskl-2, ZC8.6, kin-34, zoo-1, K04C1.5, sek-3, natc-2, F25B5.5, ZK354.6, ZK1098.11, C27D6.11, R151.1, C56A3.8, Y39G8B.5, secs-1, ZK596.2, unc-82, gna-2, natb-1, ZC373.3, magu-3, F26A1.4, C55C3.8, C36B7.2,
magu-2, Y69E1A.3, F26A1.3, C34F11.5, nimk-1, kin-24, ZC581.2, C38C3.4, F52C12.2, W04B5.5, magu-4, pkg-2, M57.2, prpf-4, dot-1.5, sek-5, vps-15, dyf-18, ttbk-3, metl-5, dgk-2, Y47G6A.5, ttbk-2.1, T25B9.5, magi-1,
kin-4, C25H3.1, W04G5.10, ZK524.4, ttbk-8.2, T19D12.5, Y38H8A.4, ZK666.8, kin-26, F41G3.5, R06A10.4, spds-1, Y47D9A.1, kin-5, pign-1, air-1, T13G4.4, mtk-1, mcat-1, W02B12.12, E02H4.6, sptl-3, Y53F4B.1, magu-1, W06F12.3,
mttu-1, phkg-1, F31F7.1, Y65B4A.8, W02H5.8, T07F12.4, T02G5.7, ZK622.1, R04A9.7, acaa-2, K11C4.1, kin-21, F54E7.9, T21G5.1, pifk-1B, F09G2.1, C50F4.10, F21F3.2, F21C10.9, ppk-1, kin-14, F59A3.8, kin-30, F23C8.8, kgb-2,
T15B12.2, ttbk-8.1, C36B7.1, C56G2.15, Y43D4A.6, ZC581.7, T11F8.4, F52C12.6, D2045.5, T10B5.4, C44H4.6, F39F10.2, K09B11.5, dot-1.3, fnta-1, T25B9.4, F09C12.2, dgk-1, F39F10.3, Y52D5A.2, txt-2, cdk-14, nekl-1, chkr-2, R11E3.1,
Y38E10A.8, dot-1.2, Y106G6E.1, C25A8.5, trk-1, trt-1, dot-1.4, C16A11.10, R02C2.1, gck-4, Y116A8C.24, Y50D4B.6, prk-1, fasn-1, F52B5.2, kin-33, ttbk-4, mekk-3, pifk-1A
